SNU114
Saccharomyces cerevisiae, YeastEnrichr library PPI Hubs BioGRID 2018

Set type: interaction partners of the named gene

Genes (81):
PRP4, SPP382, SRRM2, HTB1, UBP10, LSM6, MSL1, PRP31, SMX2, CCR4, LSM7, MMS22, LEA1, LSM2, URN1, SNU23, AAR2, SPP2, DHH1, ISW1, SAD1, SMX3, SMD2, NHP2, PRP8,
PUF3, PRP21, HHF1, PRP3, SNR7-L, CLF1, PRP45, SYF1, SME1, SNP1, SMB1, PRP22, CBC2, UTP23, SNU66, PRP16, PRP43, RPS17A, SPP381, ATG1, HHF2, MUD1, CWC23, BRR2, RPN2,
LSM4, CWC21, HHT1, DIB1, CEF1, SMD1, CWC25, UTP20, VAM6, AIM4, PRP6, LSM5, BUD31, HTB2, LSM8, LUC7, GCN2, YRA1, LSM1, HHT2, PRP2, PRP46, CWC22, CWC2, LSM3,
NAM8, SMD3, YJU2, PRP19, SNT309, SSB1
